# NCIH508-large intestine

Organism: Homo sapiens
Source: Enrichr library Achilles fitness
Set type: genes whose shRNA knockdown changes the fitness of a cancer cell line more than in other lines
Resource: http://www.broadinstitute.org/achilles

Fitness increased (145):
- ABCB5 (ATP binding cassette subfamily B member 5)
- ADCY7 (adenylate cyclase 7)
- ADCYAP1R1 (ADCYAP receptor type I)
- ADH6 (alcohol dehydrogenase 6 (class V))
- ADI1 (acireductone dioxygenase 1)
- AKNA (AT-hook transcription factor)
- ALAS1 (5'-aminolevulinate synthase 1)
- ALDH8A1 (aldehyde dehydrogenase 8 family member A1)
- ANAPC16 (anaphase promoting complex subunit 16)
- AP2M1 (adaptor related protein complex 2 subunit mu 1)
- APBB1 (amyloid beta precursor protein binding family B member 1)
- ARID1B (AT-rich interaction domain 1B)
- ARPIN-AP3S2 (ARPIN-AP3S2 readthrough)
- ATIC (5-aminoimidazole-4-carboxamide ribonucleotide formyltransferase/IMP cyclohydrolase)
- ATP5F1C (ATP synthase F1 subunit gamma)
- ATP6V0C (ATPase H+ transporting V0 subunit c)
- AXL (AXL receptor tyrosine kinase)
- BMP6 (bone morphogenetic protein 6)
- BRSK1 (BR serine/threonine kinase 1)
- CAMK1D (calcium/calmodulin dependent protein kinase ID)
- CBLB (Cbl proto-oncogene B)
- CDC42 (cell division cycle 42)
- CSNK1G3 (casein kinase 1 gamma 3)
- DGCR2 (DiGeorge syndrome critical region gene 2)
- DHH (desert hedgehog signaling molecule)
- DMAC2L (distal membrane arm assembly component 2 like)
- DUX4 (double homeobox 4)
- DUX4L2 (double homeobox 4 like 2 (pseudogene))
- DUX4L3 (double homeobox 4 like 3 (pseudogene))
- DUX4L5 (double homeobox 4 like 5 (pseudogene))
- DUX4L6 (double homeobox 4 like 6 (pseudogene))
- DUX4L8 (double homeobox 4 like 8 (pseudogene))
- DUX4L9 (double homeobox 4 like 9 (pseudogene))
- EED (embryonic ectoderm development)
- EGLN2 (egl-9 family hypoxia inducible factor 2)
- EIF6 (eukaryotic translation initiation factor 6)
- ELF5 (E74 like ETS transcription factor 5)
- EPS15 (epidermal growth factor receptor pathway substrate 15)
- FBXW11 (F-box and WD repeat domain containing 11)
- G2E3 (G2/M-phase specific E3 ubiquitin protein ligase)
- GCM1 (GCM transcription factor 1)
- GLP2R (glucagon like peptide 2 receptor)
- GNA13 (G protein subunit alpha 13)
- GOLGA4 (golgin A4)
- GPN3 (GPN-loop GTPase 3)
- GPS1 (G protein pathway suppressor 1)
- HRG (histidine rich glycoprotein)
- HSDL2 (hydroxysteroid dehydrogenase like 2)
- IDH1 (isocitrate dehydrogenase (NADP(+)) 1)
- IDH3B (isocitrate dehydrogenase (NAD(+)) 3 non-catalytic subunit beta)
- IFI30 (IFI30 lysosomal thiol reductase)
- IFNA10 (interferon alpha 10)
- IFNA7 (interferon alpha 7)
- IFT54 (intraflagellar transport 54)
- IKZF2 (IKAROS family zinc finger 2)
- INTS12 (integrator complex subunit 12)
- ITGB3BP (integrin subunit beta 3 binding protein)
- JOSD1 (Josephin domain containing 1)
- KIF17 (kinesin family member 17)
- KLHL9 (kelch like family member 9)
- KPNA3 (karyopherin subunit alpha 3)
- LPAR3 (lysophosphatidic acid receptor 3)
- LPAR4 (lysophosphatidic acid receptor 4)
- MAP4K3 (mitogen-activated protein kinase kinase kinase kinase 3)
- MARCO (macrophage receptor with collagenous structure)
- MBD6 (methyl-CpG binding domain protein 6)
- MLKL (mixed lineage kinase domain like pseudokinase)
- MS4A6E (membrane spanning 4-domains A6E)
- MTM1 (myotubularin 1)
- MUC7 (mucin 7, secreted)
- MYCN (MYCN proto-oncogene, bHLH transcription factor)
- NAA25 (N-alpha-acetyltransferase 25, NatB auxiliary subunit)
- NCLN (nicalin)
- NDC1 (NDC1 transmembrane nucleoporin)
- NEK2 (NIMA related kinase 2)
- NINJ2 (ninjurin 2)
- NOCT (nocturnin)
- NONO (non-POU domain containing octamer binding)
- NPC2 (NPC intracellular cholesterol transporter 2)
- NPRL2 (NPR2 like, GATOR1 complex subunit)
- NUMB (NUMB endocytic adaptor protein)
- NUP107 (nucleoporin 107)
- OR7E5P (olfactory receptor family 7 subfamily E member 5 pseudogene)
- PARP6 (poly(ADP-ribose) polymerase family member 6)
- PAWR (pro-apoptotic WT1 regulator)
- PCDHB4 (protocadherin beta 4)
- PCDHGA11 (protocadherin gamma subfamily A, 11)
- PDCD1 (programmed cell death 1)
- PLCZ1 (phospholipase C zeta 1)
- POLR3G (RNA polymerase III subunit G)
- PPFIA3 (PPFI scaffold protein A3)
- PTGR2 (prostaglandin reductase 2)
- PXK (PX domain containing serine/threonine kinase like)
- PZP (PZP alpha-2-macroglobulin like)
- RAB1B (RAB1B, member RAS oncogene family)
- RAB34 (RAB34, member RAS oncogene family)
- RAB35 (RAB35, member RAS oncogene family)
- RAB5B (RAB5B, member RAS oncogene family)
- RAC3 (Rac family small GTPase 3)
- RBM5 (RNA binding motif protein 5)
- RCN2 (reticulocalbin 2)
- RIC8B (RIC8 guanine nucleotide exchange factor B)
- RNF168 (ring finger protein 168)
- ROBO3 (roundabout guidance receptor 3)
- RRAGA (Ras related GTP binding A)
- S100A4 (S100 calcium binding protein A4)
- S100A7A (S100 calcium binding protein A7A)
- SACS (sacsin molecular chaperone)
- SCYL3 (SCY1 like pseudokinase 3)
- SEC62 (SEC62 preprotein translocation factor)
- SLC10A6 (solute carrier family 10 member 6)
- SLC25A12 (solute carrier family 25 member 12)
- SLC2A4 (solute carrier family 2 member 4)
- SLC5A9 (solute carrier family 5 member 9)
- SLCO1B1 (solute carrier organic anion transporter family member 1B1)
- SRSF2 (serine and arginine rich splicing factor 2)
- STAT5A (signal transducer and activator of transcription 5A)
- STEAP3 (STEAP3 metalloreductase)
- STRADA (STE20 related adaptor alpha)
- TATDN2 (TatD DNase domain containing 2)
- TCOF1 (treacle ribosome biogenesis factor 1)
- TGIF1 (TGFB induced factor homeobox 1)
- THRB (thyroid hormone receptor beta)
- TPM2 (tropomyosin 2)
- TRHR (thyrotropin releasing hormone receptor)
- TRPV3 (transient receptor potential cation channel subfamily V member 3)
- TXN (thioredoxin)
- TXNDC8 (thioredoxin domain containing 8)
- UBE2D3 (ubiquitin conjugating enzyme E2 D3)
- UBE2L3 (ubiquitin conjugating enzyme E2 L3)
- UBQLN4 (ubiquilin 4)
- UCK2 (uridine-cytidine kinase 2)
- UHMK1 (U2AF homology motif kinase 1)
- UMODL1 (uromodulin like 1)
- USP1 (ubiquitin specific peptidase 1)
- USP49 (ubiquitin specific peptidase 49)
- USP9X (ubiquitin specific peptidase 9 X-linked)
- USPL1 (ubiquitin specific peptidase like 1)
- VRK3 (VRK serine/threonine kinase 3)
- WFDC11 (WAP four-disulfide core domain 11)
- ZC3H18 (zinc finger CCCH-type containing 18)
- ZNF107 (zinc finger protein 107)
- ZNF493 (zinc finger protein 493)
- ZNF569 (zinc finger protein 569)
- ZNF91 (zinc finger protein 91)

Fitness decreased (83):
- LEFTY1 (left-right determination factor 1)
- KRT1 (keratin 1)
- MAX (MYC associated transcriptional regulator X)
- CDCA8 (cell division cycle associated 8)
- SLC7A1 (solute carrier family 7 member 1)
- OR2L13 (olfactory receptor family 2 subfamily L member 13)
- RBM47 (RNA binding motif protein 47)
- GSK3B (glycogen synthase kinase 3 beta)
- PNP (purine nucleoside phosphorylase)
- MTNR1B (melatonin receptor 1B)
- H2AB3 (H2A.B variant histone 3)
- MASTL (microtubule associated serine/threonine kinase like)
- SCN2A (sodium voltage-gated channel alpha subunit 2)
- HNRNPA1P10 (heterogeneous nuclear ribonucleoprotein A1 pseudogene 10)
- RNF149 (ring finger protein 149)
- MTHFD1 (methylenetetrahydrofolate dehydrogenase, cyclohydrolase and formyltetrahydrofolate synthetase 1)
- GATA6 (GATA binding protein 6)
- BMP15 (bone morphogenetic protein 15)
- LRP1B (LDL receptor related protein 1B)
- ESPL1 (extra spindle pole bodies like 1, separase)
- TUBA3E (tubulin alpha 3e)
- NAAA (N-acylethanolamine acid amidase)
- GATAD2A (GATA zinc finger domain containing 2A)
- YME1L1 (YME1 like 1 ATPase)
- HNF1B (HNF1 homeobox B)
- PAFAH1B1 (platelet activating factor acetylhydrolase 1b regulatory subunit 1)
- H2AB1 (H2A.B variant histone 1)
- HPGDS (hematopoietic prostaglandin D synthase)
- CLEC4F (C-type lectin domain family 4 member F)
- IQGAP1 (IQ motif containing GTPase activating protein 1)
- OR1G1 (olfactory receptor family 1 subfamily G member 1)
- PCGF6 (polycomb group ring finger 6)
- G3BP1 (G3BP stress granule assembly factor 1)
- TUBA3D (tubulin alpha 3d)
- KRT85 (keratin 85)
- CFD (complement factor D)
- BCL2L1 (BCL2 like 1)
- MLH1 (mutL homolog 1)
- VPS26A (VPS26 retromer complex component A)
- KLF5 (KLF transcription factor 5)
- HOXA9 (homeobox A9)
- AZIN1 (antizyme inhibitor 1)
- RAB6B (RAB6B, member RAS oncogene family)
- FIP1L1 (factor interacting with PAPOLA and CPSF1)
- PPP1R16B (protein phosphatase 1 regulatory subunit 16B)
- AP3D1 (adaptor related protein complex 3 subunit delta 1)
- ZNF625-ZNF20 (ZNF625-ZNF20 readthrough (NMD candidate))
- HOXA10 (homeobox A10)
- RAB22A (RAB22A, member RAS oncogene family)
- RBBP4 (RB binding protein 4, chromatin remodeling factor)
- SRPRB (SRP receptor subunit beta)
- EIF2B3 (eukaryotic translation initiation factor 2B subunit gamma)
- ZFP36L2 (ZFP36 like 2 zinc finger CCCH-type)
- RYR2 (ryanodine receptor 2)
- PIK3CA (phosphatidylinositol-4,5-bisphosphate 3-kinase catalytic subunit alpha)
- GALNT18 (polypeptide N-acetylgalactosaminyltransferase 18)
- UBC (ubiquitin C)
- ENSA (endosulfine alpha)
- OR1S2 (olfactory receptor family 1 subfamily S member 2)
- CDK2 (cyclin dependent kinase 2)
- TBX3 (T-box transcription factor 3)
- MBD2 (methyl-CpG binding domain protein 2)
- TBC1D2B (TBC1 domain family member 2B)
- FAF2 (Fas associated factor family member 2)
- LIPE (lipase E, hormone sensitive type)
- ZNF20 (zinc finger protein 20)
- KMT2C (lysine methyltransferase 2C)
- CTNNB1 (catenin beta 1)
- ARPC1B (actin related protein 2/3 complex subunit 1B)
- EHMT1 (euchromatic histone lysine methyltransferase 1)
- BHLHE22 (basic helix-loop-helix family member e22)
- JUP (junction plakoglobin)
- PAK2 (p21 (RAC1) activated kinase 2)
- DGKA (diacylglycerol kinase alpha)
- HOXA6 (homeobox A6)
- H1-9P (H1.9 linker histone, pseudogene)
- POLB (DNA polymerase beta)
- ACTRT3 (actin related protein T3)
- GABRQ (gamma-aminobutyric acid type A receptor subunit theta)
- PTPN11 (protein tyrosine phosphatase non-receptor type 11)
- HNRNPA1 (heterogeneous nuclear ribonucleoprotein A1)
- SRP19 (signal recognition particle 19)
- SENP3 (SUMO specific peptidase 3)
